Organism: Homo sapiens
Source: Harmonizome dataset PFOCR Pathway Figure Associations 2024
Set type: pathway
Association: protein-pathway associations extracted from figures in published literature
Measurement: association by literature curation

Genes (14):
BAD, CALM1, CDH22, CDK1, CTNNB1, FZD7, ITPR3, RAP1A, RAP1B, RAP1GAP, RUNX3, SRC, TLE3, TYK2

Set: PMC3124472__F4
Proteomic Analysis of Pathways Involved in Estrogen-Induced Growth and Apoptosis of Breast Cancer Cells (Pathway Figure Optical Character Recognition, )
Study: PMC3124472
Link: https://pfocr.wikipathways.org/figures/PMC3124472__F4.html
